glucosamine-6-phosphate deaminase activity (GO:0004342)
Homo sapiens, miEAA, GO Annotations indirect mature

microRNAs (9):
hsa-miR-1-3p, hsa-miR-106b-5p, hsa-miR-122-5p, hsa-miR-124-3p, hsa-miR-30b-5p, hsa-miR-3157-5p, hsa-miR-34a-5p, hsa-miR-374a-5p, hsa-miR-4691-3p
